Organism: Homo sapiens
Source: Orphanet rare diseases and associated genes

Associated genes (1):
- RP1L1 (RP1 like 1): disease-causing germline mutation(s), PMID:20826268

Disease: Occult macular dystrophy
Occult macular dystrophy is a rare, genetic retinal dystrophy disease characterized by bilateral progressive decline of visual acuity, due to retinal dysfunction confined only to the macula, associated with normal fundus and fluorescein angiograms and severly attenuated focal macular and multifocal electroretinograms.
Identifier: ORPHA:247834
Parent terms: is a Rare genetic isolated progressive predominantly macular disorder; is a Rare genetic isolated progressive generalized retinal disorder; is a Rare isolated progressive generalized retinal disorder; is a Rare isolated progressive predominantly macular disorder
